primary pigmented nodular adrenocortical disease 2
Xenopus laevis, Alliance of Genome Resources disease annotations

A primary pigmented nodular adrenocortical disease that has material basis in heterozygous mutation in the PDE11A gene on chromosome 2q31.2.

Identifier: DOID:0070547
Synonyms: adrenal Cushing syndrome, due to PPNAD2; Pigmented Micronodular Adrenocortical Disease, Primary, 2; PPNAD2
Parent terms: is a autosomal dominant disease; is a primary pigmented nodular adrenocortical disease
Evidence codes: IEA electronic annotation

Associated genes (2):
- pde11a.L (phosphodiesterase 11A L homeolog): implicated via orthology, IEA based on PDE11A (Hsa)
- pde11a.S (phosphodiesterase 11A S homeolog): implicated via orthology, IEA based on PDE11A (Hsa)
